microRNA set: GO0051856 adhesion to symbiont
Species: Mus musculus
Database: miEAA, miRWalk GO mature

microRNAs (1):
mmu-miR-124-3p
